DNMT1 (DNA methyltransferase 1)
Homo sapiens, TFLink, small- and large-scale evidence

Targets (239):
MTHFD1L, FZD5, ACTB, EPRS1, SERINC2, PITPNM2, CNOT9, ANKIB1, UGT2B7, SLC25A6, RNF121, CDKN2A, FCHSD2, SMIM31, AFDN, SETD5, IL32, CUEDC1, METAP1, BRF1, SCAP, TNIP2, BIRC5, MCAM, CDH1,
NDUFAF6, MRPS33, DHX8, ESR1, EPM2AIP1, RPRD1B, EXOSC4, ZHX1-C8orf76, PPIF, TRMT2A, USP48, DAAM1, ZNF7, BMP2, MBL2, VAV1, FUZ, RAB5IF, USP37, TTLL12, TM4SF1, CDK4, TRIP12, DMAC2L, NUP37,
RGS10, MSH2, ABHD17B, NOSIP, PWWP2A, CHMP4B, HDDC2, VEGFA, TMED4, PPP2R5A, ZFR, INPP4B, KRIT1, ZHX1, GHR, MAPRE3, CXCR4, CCDC71, MBD2, IL3, MGLL, RPL10A, PGAM1, MAP3K7CL, USP54,
RASSF1, EPDR1, RPL13, SACK1H, TLE4, MYL6B, ALKBH1, GIPR, LAS1L, MDM2, SUN1, EFHB, RBM8A, METTL17, GAD1, BRCA1, RSPH14, VDAC2, EGLN3, TTC12, CMC1, LAD1, INTS4, MGMT, BAZ2B,
TTI1, RRP12, STX7, DNM2, SETD4, HSD17B8, KIR2DL3, GBA1, SLC25A16, COA1, CCNB2, PRKCZ, PRKCH, CCDC146, GATA4, RPS6KB1, RPTOR, POLG2, HIKESHI, NME2, GDE1, ZNHIT2, CORO1C, PARPBP, SFRP1,
CFDP1, ARFRP1, TRIM46, SP2, HUS1, SPRED2, PARL, PTN, ADGRF4, SYNC, TIMP3, ZGPAT, GATA5, CASP8, DAZAP1, LAMB1, PRRG2, NRP1, GPATCH3, CCDC174, SLC7A11, C3, ATL2, LRRC27, SIPA1L2,
ERCC1, MED25, KLHL4, MRPS28, SRC, OTUD6B, SMARCD2, TRAF1, SLC25A34, RPS6KA1, RELN, PSMD14, MRPL20, CNOT2, SPEF1, SFRP2, HEMK1, TRIB1, ACTN1, HDAC1, ELP3, SMAD6, CDKL1, TTI2, MYL6,
ZNF3, FBXO36, BSDC1, FOSB, LMO7, PLEKHA6, C9orf85, TMX1, TUBD1, SMYD5, PLD1, MYC, RANBP1, ARHGAP24, PARN, CLASP1, ADGRG6, RB1, BAG1, PSMD2, CDKN2B, SRGN, UBE2G2, AMPD2, FHIP1B,
PDE4A, PROM1, IQANK1, SLIRP, CENATAC, SFRP4, EPCAM, NCF2, RCC1, BLOC1S2, COL8A2, ANXA11, SRFBP1, UBALD2, YOD1, PLEKHM1, MLH1, DNAJC14, PHB1, STOML2, AHI1, RUNX3, TIMMDC1, KRTCAP2, SFRP5,
FZR1, SYBU, TINAGL1, TP53, TNFRSF10B, KDM4B, NME1, GFM1, RAB36, KCNN4, BMPR1B, TXNIP, TERT, CLCN3
